Disease: X-linked spermatogenic failure 8
Species: Rattus norvegicus
Database: Alliance of Genome Resources disease annotations
Description: A spermatogenic failure characterized by sperm with head and midpiece defects, deformed and detached acrosomes, and markedly reduced progressive motility that has material basis in hemizygous mutation in the CYLC1 gene on chromosome Xq21.1.
Identifier: DOID:0070599
Synonyms: SPGFX8
Parent terms: is a X-linked monogenic disease; is a spermatogenic failure
Evidence codes: IEA electronic annotation

Associated genes (1):
- Cylc1 (cylicin 1): implicated via orthology, IEA based on CYLC1 (Hsa); IEA based on Cylc1 (Mmu)
